microRNA set: Rev3l
Species: Mus musculus
Database: miEAA, NPInter mature

microRNAs (20):
mmu-miR-137-3p, mmu-miR-142a-3p, mmu-miR-16-1-3p, mmu-miR-194-5p, mmu-miR-25-3p, mmu-miR-26a-5p, mmu-miR-26b-3p, mmu-miR-32-5p, mmu-miR-335-3p, mmu-miR-340-3p, mmu-miR-363-3p, mmu-miR-365-3p, mmu-miR-367-3p, mmu-miR-421-3p, mmu-miR-466l-3p, mmu-miR-496a-3p, mmu-miR-503-3p, mmu-miR-670-3p, mmu-miR-92a-3p, mmu-miR-92b-3p
